# combined oxidative phosphorylation deficiency 52

Organism: Danio rerio
Source: Alliance of Genome Resources disease annotations
Evidence codes: IEA electronic annotation

A combined oxidative phosphorylation deficiency characterized by infantile onset, lactic acidemia, hypotonia, respiratory chain complex II and III deficiency, and multisystem organ failure that has material basis in homozygous mutation in the NFS1 gene on chromosome 20q11.

Associated genes (1):
- nfs1 (NFS1 cysteine desulfurase): implicated via orthology, IEA based on NFS1 (Hsa)

Identifier: DOID:0070425
Synonyms: COXPD52; NFS1-RELATED CONDITION
Parent terms: is a autosomal recessive disease; is a combined oxidative phosphorylation deficiency
